Organism: Homo sapiens
Source: Rat Genome Database disease ontology annotations
Evidence codes: IAGP association of genotype and phenotype

Genes annotated directly (1):
- HS2ST1 (heparan sulfate 2-O-sulfotransferase 1): IAGP from ClinVar; IAGP from OMIM; IAGP from ClinVar PMID:25741868

Disease: NEUROFACIOSKELETAL SYNDROME WITH OR WITHOUT RENAL AGENESIS
A disease characterized by developmental delay and/or intellectual disability; corpus callosum hypoplasia or agenesis; facial dysmorphism, including upslanting palpebral fissures, broad nasal tip, and wide mouth; and skeletal abnormalities, including short stature, scoliosis, and flexion contractures, with broad fingertips and/or toes.
Identifier: DOID:9003425
Synonyms: HS2ST1-RELATED CONDITION; NEURODEVELOPMENTAL DISORDER WITH CORPUS CALLOSUM AGENESIS, CRANIOFACIAL DYSMORPHISM, AND SKELETAL ANOMALIES, WITH OR WITHOUT RENAL AGENESIS; NEUROFACIOSKELETAL SYNDROME WITH OR WITHOUT RENAL AGENESIS; NFSRA
Parent terms: is a Neurodevelopmental Disorders; is a Musculoskeletal Abnormalities
